GO term: spindle midzone
Species: Homo sapiens
Database: Gene Ontology annotations
Description: The area in the center of the spindle where the spindle microtubules from opposite poles overlap.
Identifier: GO:0051233
Synonyms: central spindle; spindle equator
Parent terms: is a cellular anatomical structure; part of spindle
Child terms with annotated genes: mitotic spindle midzone (14); meiotic spindle midzone (1)
Aspect: cellular component
Evidence codes: IBA biological aspect of ancestor; IDA direct assay; IEA electronic annotation; ISS sequence or structural similarity

Genes annotated directly (20):
- ARL8A (ARF like GTPase 8A): located in, IDA PMID:15331635; IEA
- ARL8B (ARF like GTPase 8B): located in, IDA PMID:15331635; IEA
- AURKC (aurora kinase C): is active in, IBA | located in, IDA PMID:15670791
- CCDC69 (coiled-coil domain containing 69): located in, IDA PMID:20962590
- CDC42 (cell division cycle 42): located in, IDA PMID:15642749
- CDC6 (cell division cycle 6): located in, IDA PMID:21041660
- CENPE (centromere protein E): located in, IDA (existence overlaps anaphase) PMID:9763420
- CENPV (centromere protein V): is active in, IBA | located in, IDA PMID:18772885
- CTDP1 (CTD phosphatase 1): located in, IDA PMID:22692537
- FIRRM (FIGNL1 interacting regulator of recombination and mitosis): located in, IDA PMID:34260926
- GEM (GTP binding protein overexpressed in skeletal muscle): located in, IDA (existence overlaps mitotic anaphase; existence overlaps cytokinesis) PMID:22964304
- KIF14 (kinesin family member 14): located in, IDA PMID:16431929
- KIF20B (kinesin family member 20B): located in, ISS; IEA
- LUZP1 (leucine zipper protein 1): located in, IDA PMID:38009294
- MAP9 (microtubule associated protein 9): located in, IDA (existence overlaps cytokinesis; existence overlaps anaphase; existence overlaps telophase) PMID:16049101
- PKP4 (plakophilin 4): located in, IDA PMID:17115030
- PLK1 (polo like kinase 1): located in, IDA PMID:19468302; IDA PMID:21041660
- RACGAP1 (Rac GTPase activating protein 1): is active in, IBA | located in, IDA PMID:19468302
- RIF1 (replication timing regulatory factor 1): located in, IDA PMID:15583028
- UNC119 (unc-119 lipid binding chaperone): is active in, IBA | located in, IDA PMID:23535298

Genes annotated directly: is active in, IBA (7):
MAPRE3, MAPRE2, AURKA, BIRC5, MAPRE1, CDCA8, AURKB

Further genes annotated to more specific terms (11):
CTTN, EML1, HNRNPU, INCENP, KIF18A, KIF18B, MAP10, NUMA1, OR2A4, PRC1, RCC2
